microRNA set: Trnt1
Species: Mus musculus
Database: miEAA, NPInter mature

microRNAs (3):
mmu-miR-10a-3p, mmu-miR-10b-3p, mmu-miR-331-3p
